Organism: Rattus norvegicus
Source: Gene Ontology annotations
Aspect: biological process
Evidence codes: IMP mutant phenotype

Genes annotated directly (1):
- Aldh2 (aldehyde dehydrogenase 2 family member): involved in, IMP PMID:11535626

GO term: acetaldehyde metabolic process
The chemical reactions and pathways involving acetaldehyde, a colorless, flammable liquid intermediate in the metabolism of alcohol.
Identifier: GO:0006117
Synonyms: acetaldehyde metabolism; ethanal metabolic process; ethanal metabolism
Parent terms: is a aldehyde metabolic process
